Gene set: angles
Species: Homo sapiens
Database: Harmonizome dataset GeneRIF Biological Term Annotations
Set type: biological term
Association: gene-biological term associations from literature-supported statements describing functions of genes
Measurement: association by literature curation

Genes (8):
BEST1, CRYGD, DEFA1, MPL, MYO6, NHEJ1, TOP2A, XRCC4
